Gene set: EFM192A BREAST
Species: Homo sapiens
Database: Enrichr library Cancer Cell Line Encyclopedia
Set type: genes highly expressed in a cancer cell line relative to other lines
Resource: https://portals.broadinstitute.org/ccle/home

Genes (163):
ACOT6, ACTA1, ACTG2, ADPRHL1, ALDH3B2, ALKBH5, ANKRD40, ANXA2R, ARHGAP35, ARHGAP44, ARHGEF26-AS1, ATP5MC1, ATP6V0A4, BCAS1, BPIFB1, C8orf76, CACNA1H, CALCOCO2, CALML5, CAPN9, CAPS, CARD14, CATSPERB, CATSPERG, CCDC125,
CDK12, CISD3, CLDN9, CLEC3A, CREB3L4, CRISP3, CWC25, CYP2B7P, CYP2E1, CYP4Z2P, DERL1, DMPK, DNASE1L2, DSCAM-AS1, DUSP13B, ELAC2, ELAPOR1, ERBB2, FAM91A1, FFAR2, FGFR4, FLII, GDPD3, GNMT, GPC5,
GRB7, GSTA3, H1-9P, HDAC11, HEATR4, HOXC11, HPX, IGHE, IGSF5, IP6K3, IRF2BP1, KCNMB1, KIAA0513, KNDC1, KRT222, KRT4, KRT81, KRT86, LINC00052, LOC100128511, LOC100131347, LOC100132735, LOC100506365, LOC100506418, LOC100507077,
LOC100507594, LOC338651, LOC404266, LRATD2, LYPD3, MAGEA8, MAGIX, MB, MED1, MED9, MIEF2, MIEN1, MMEL1, MOCS3, MUCL1, MYRFL, NAT2, NAXD, NDUFB9, NHERF2, NSMCE2, NTAQ1, ORMDL3, OTOR, OXGR1,
PARS2, PCDHA6, PCGF2, PGAP3, PGM5, PHEX, PHLDB3, PIP4K2B, PP14571, PPP1R37, PRLR, PSG9, PSMB3, PVT1, RARA, RASD1, RIIAD1, RIPOR3, RNF139, RPS6KB1, SACK1E, SCGB1D2, SCGB2A2, SLC27A6, SLC35B1,
SLC9A2, SMCR8, SNF8, SPAG9, SPDEF, SPTSSB, SRARP, SREBF1, STARD3, TBC1D31, TBX10, TGFB3, TINCR, TMEM121, TMEM270, TMEM65, TMPRSS13, TOP3A, TRIL, TRIM3, TRPS1, TSKU, TTYH1, TUBD1, TYW2,
UBE2Z, UTP23, VSIG2, VTCN1, WASHC5, YIPF1, ZBTB42, ZBTB45, ZG16B, ZHX1-C8orf76, ZNF467, ZNF552, ZNF704
